Organism: Canis lupus familiaris
Source: Gene Ontology annotations
Aspect: molecular function
Evidence codes: IEA electronic annotation

Genes annotated directly (1):
- TPK1 (thiamin pyrophosphokinase 1): enables, IEA

GO term: thiamine diphosphokinase activity
Catalysis of the reaction: ATP + thiamine = AMP + thiamine diphosphate.
Identifier: GO:0004788
Synonyms: thiamin diphosphokinase activity; thiamin pyrophosphokinase activity; thiamine pyrophosphokinase activity
Parent terms: is a diphosphotransferase activity
